MITF (melanocyte inducing transcription factor) (part 5 of 5)
Homo sapiens, TFLink, small- and large-scale evidence

Targets, continued:
TMX3, HEBP2, RUNDC3B, MXD4, PTK2, RPL13, TMEM171, ZNF846, DONSON, LIN9, SLC49A4, TEX55, PDZK1IP1, SAXO5, MRPS12, MTRFR, MCIDAS, BORCS8, E2F4, NUP160, LRRC4C, WBP2, ZMIZ2, PIWIL4, ZNF18,
UIMC1, ZNF19, FES, SUGT1, NDST4, SLMAP, OAZ3, HYAL3, TCF4, RIMKLB, MARK1, FAM174C, LEMD1, ATP6V1G2, LCE3C, UCK1, CENPC, PRDM15, TCFL5, ZNHIT6, RASGRF1, RAB39B, VPS29, ZNF710, ERCC6L,
RSPH3, DRD2, RMDN3, MYOZ2, TOP3B, UQCR10, CPSF4L, METTL26, RPL36AL, ATP8B4, SSBP2, IL12A, WIF1, IL21R, MEF2C, ABCF3, FDXR, ZNF706, ASNSD1, TBX18, ATP6V0E2, LLGL1, TAL1, MTCH1, CNOT1,
ZNF610, ZNF707, CHURC1-FNTB, EPHB6, ATP6V1C1, PLAC8, FSCN3, C1QTNF2, CACFD1, ACAT1, CDC7, TMEM178B, RNF144B, LAMTOR4, CALM2, ANKRD52, UBFD1, RAD51B, DCPS, UBQLN4, GRIK2, AREL1, KIF26A, EXOC3, ZFP69,
HAUS5, DPY19L4, CAPSL, SERBP1, LARP7, IL1R2, ATG12, SYN2, SLC2A9, A1BG, GGPS1, RNF2, HOXA2, SNX3, VAPB, CTXN1, ATP5MK, EN2, GPR158, GABPA, GNG12, FAM120C, GRIP2, GOT1, TCEA2,
TIMM22, CDKAL1, TESMIN, TRBV9, WDR89, ARV1, TRIML2, ARPC4-TTLL3, BICD1, RBM48, HSP90AA1, PARN, CCDC34, WDR20, DUOX2, MAFK, LTO1, TFAM, CRB3, ZNF211, GADD45GIP1, MAGEF1, DTWD2, NUDT18, FBXL8,
RSPH10B2, ARHGEF4, COL11A2, NMBR, TNFRSF11B, TECTB, FAM120A, MRPL23, LIPA, PPARGC1A, GMFB, EDF1, SCAF1, PSMD8, INTS3, KLHL5, CRTAC1, POLR2G, ZNF432, GOSR1, PEX6, ZBTB11, PTPN6, ZNF781, ARSG,
SOX9, USP32, SIRT1, SERAC1, PRG3, SENP8, CSNK1A1, FHIP2B, ATAD3A, MAGED4, POLDIP3, MBD3, ZNF296, PPP3CA, HACD1, METTL14, TEX44, RAB7B, DCBLD1, INTS6L, PAN3, ING2, CPS1, SMARCD2, SLA,
CD7, TWF2, ARHGAP35, SEZ6, RRBP1, SMUG1, IREB2, SCN2A, ZCRB1, IL1RN, CD59, PSMA7, TMEM182, PLA2G6, TIMM10, C3orf36, PELI1, PTPN4, SPAG4, ARL13B, C6orf120, ANO6, GIGYF2, GNA15, DAGLB,
STAMBPL1, KCNJ3, TREH, NDUFA12, SH3GL2, SIAE, COL21A1, GPCPD1, H4C1, NCR3, IL18R1, TMEM140, HOXA3, MOK, KCTD16, TRIB1, CCDC93, SHE, GADD45B, SLC25A10, ATP6V0A4, OLFM1, ATP5F1C, PRDM11, TRA2A,
CKLF, ALPK3, COMMD9, PPP2R1A, LIMS1, SLC6A19, HSPB8, CGRRF1, CBX1, SLC39A14, DNAJC10, TUBB1, C2CD5, COG5, HNRNPAB, RPA3, PLEKHO1, CES5A, PEX5L, POLR1H, LY6D, CERS1, FAM86C1P, DHRS7C, WDR33,
KLHL3, BCL2L11, CFB, PIR, ZBTB3, SCN8A, HSPA5, C11orf21, SP140L, GLCE, DOP1B, APLP1, INTS6, NOC4L, TMEM219, CHST12, LCMT1, GMPS, CCDC28B, PPIL2, GPR107, MRPL46, TRIM62, PMPCB, IPO4,
MSMB, SETBP1, CAMK1G, TSNAX-DISC1, GALNT15, TTLL3, PRKCG, TMED6, PROCR, COPG2, NUDT6, TGM1, NBPF1, ARHGAP22, UPP1, PLSCR2, ADH7, DAGLA, MRPL3, CRNKL1, SLC9D1, CEP57L1, EEF2, FBLN5, PDSS2,
CAND1, CD320, MIIP, TAF9, PRKX, DGCR6L, MRPL11, HHLA1, SORL1, PSMB7, SNX31, NPHP1, JAK2, TDRD5, COL19A1, PRCC, FGF12, TMEM170A, EXOC3L1, IFFO2, TTC34, UNKL, RABL3, COX6A2, PLEKHA2,
SMURF2, EIF4G1, NEURL3, NTNG1, COL22A1, HPN, LLPH, ZNF653, MAP3K4, GTPBP2, PIEZO2, GAS2L2, FKBP5, HEPHL1, TIMP3, NDRG4, CUX1, H2BC14, CAMSAP2, TUBA1C, GPHRB, ZNF397, LMX1A, CAPZA1, PACS1,
FTL, RPL8, ASXL1, EIF2B5, HDAC9, LMNB1, PLPP7, PRRT2, SYNE3, MUC12, TSLIG3B, CCDC87, ZNF652, AP4E1, ELAPOR2, CFAP53, RHCG, LIPG, VPS25, SNRNP48, ARHGEF10, NOAZFP, MBLAC2, SPEF2, AP3M1,
CEP15, CCDC33, IP6K1, TMEM128, EBAG9, REST, NEUROD4, C22orf23, ACVR1C, TLCD4-RWDD3, TUBA1A, CD81, RPS6KB2, PLCD4, RALY, AP1S3, TENT5D, ARMC6, TBXA2R, HNRNPLL, RPS26, PTDSS1, HBS1L, ALDH9A1, SLC29A1,
NUAK2, JPH4, PBDC1, ATP8B1, DAD1, TCTN1, KLHDC8B, DNAH9, CDCA2, DAPK2, CHTF8, NUDCD3, OGFOD2, TYW5, THAP7, C3orf85, ESF1, GPI, ADI1, NRBP1, OVOL2, HSBP1L1, NELFCD, FEM1B, ANKRD31,
IGLJ2, PRSS46P, GEM, SCFD2, IGF2BP3, SIRT3, RAB25, BEST3, RGS13, OXCT1, MAGEL2, PLEKHG2, MAPDA, CMTR2, MAP6D1, DRG1, VPS35L, NSRP1, PRSS36, PLEKHA6, MISFA, NDUFA3, LRPPRC, QRICH1, RFFL,
FRMD8, PARK7, GSTP1, DUXB, WDR36, PDCD6, SLC4A11, TNFAIP2, RNF135, NOTCH3, RAB15, HIRIP3, SNAPC3, ACHE, SNRPA1, SART3, GDF9, VCPIP1, EIF2B4, ACD, MRPS26, ENTPD1, USF2, ATP5MC3, MREG,
TRMT13, ZNF865, BCLAF3, CHEK1, NR0B1, FAM133B, SOX1, TGM7, PFDN4, CCR5, ZNF320, SST, PROK2, STX1A, CA7, WASHC5, WBP1, GPR162, FAM110B, RELT, GNG7, NR4A1, ZC3H7B, PRR4, EAF2,
CLDN5, RNF186, PSMB10, USP18, TTC7A, ACOX3, ZNF439, SMIM13, CIZ1, ADIPOR1, QRSL1, MAPK14, GASK1B, TLR5, TAP1, CXCL17, GDNF, SPRED2, MTFR1L, RINT1, ZNF322, ARG2, SMAD5, SNRPD3, RBX1,
CMTM7, TMEM145, SLC9A5, LRRC8C, SGCA, MARVELD2, MAFG, C14orf93, SNX14, ERH, WDR45B, IGLV3-1, MCAT, ZNF671, KCNE1, SMC5, IRF2BPL, NETO2, PRKN, MAP2K6, KISS1, PCGF1, SARNP, KLF8, SAT1,
FAM24B, EPB41L4B, PHF13, ETV5, DEGS2, FOXD2, CLN5, PHF20, XRCC6, UBE2G1, MYOM2, MDM2, CBLN1, AKAP9, MRPS6, RALGAPA1, PRPF31, POMGNT1, TBK1, FBH1, CHSY3, SUB1, SULF2, PFDN6, GLT6D1,
KCTD21, TSPAN7, TMEM106C, ERICH5, VNN1, TFAP4, TRBV7-4, CAMP, EFHC1, ENKD1, LDLRAD3, ARMCX6, DAXX, KCNH5, GATM, ARL8A, C7orf57, PSG4, KLF11, GRK6, ALG14, ILK, LMTK2, EIF4EBP3, ERI1,
DUT, CBY3, BCAS4, SULT4A1, THRB, SV2A, RCC1, EMCN, RBM15B, MED9, NTSR2, ACTR10, PI4KA, CFAP68, CISD2, UCP1, ENTPD2, ASPHD2, GM2A, TMEM18, KRT19, LOC102723971, DRD4, IHH, CLCN7,
MFSD1, ARID1B, CCDC181, TRAPPC8, FZD8, TRAV34, PPP6R1, SERINC5, SETD7, SUZ12, LHX1, CDKL3, YES1, KAT7, ABCD2, SLC2A1, SLC12A5, CHAMP1, ARAF, CNTFR, PPP1R14A, ZNF786, BTF3, TIMP2, DUSP5,
OR7A10, TSPOAP1, MIER3, RNASE7, NMB, HAVCR2, RLIG1, C9orf85, TMEM150B, RRP12, FAM43A, ELOVL6, KANTR, SORCS2, ADAMTS14, NECTIN4, TMA16, SLC26A7, USP21, CROCC, SINHCAF, ATXN2L, TDP2, MASP2, AGMO,
GSX2, PFDN1, CENATAC, SMC2, RAD51C, DNAAF8, MSL1, NDUFA8, SLC24A1, JUNB, PCDHA12, MFSD2B, PMF1, NAA35, TSPAN19, RMDN2, VGF, HAUS6, APOB, DTD2, RPS24, ZNF426, CATSPERZ, GP9, SETDB2,
PGAP2, FAABTP, KCNQ1, PANX1, APBB3, ZBTB9, PRB2, PDCD11, KRR1, COX7C, IL2RG, TRIM29, SEPTIN5, MIPOL1, ACSM2A, ZNF8, SLC22A31, CRYZL1, SLC41A1, SYNE1, ZNF622, SMPD2, CFTR, PTPRK, ZPR1,
ANKRD55, PADI1, SLC25A46, PDE1C, KLF15, AP1M1, PIGL, OSBP2, CD68, RAB3GAP2, PSMD5, ZNF292, NR1I3, PRKDC, KAZALD1, ADCY2, PRKCSH, ABHD6, ZNF92, UBQLN1, UBAC2, LEP, MT1A, AKT2, RFPL3S,
CEP164, CLK1, MAP3K12, ABCD3, HAUS4, MLLT1, SELENOW, NOTUM, SCN5A, ING3, MAGEA11, LRRC9, CDC26, HARS2, ZC2HC1A, PPP1R3E, PJA2, ISM1, TONSL, IRAK4, PRKAA2, ACBD4, HDAC3, AMIGO3, SLC25A48,
ACER1, SPRY1, MAP3K8, TPRG1, UBA2, FSTL1, KCNH7, ITGB4, APOBEC3D, KIF4A, PITX2, INPP5A, ARL8B, TMEM138, SQLE, CHD7, INTS4, CTDSP1, ZNF596, IMMP2L, PHPT1, B4GALT2, AJUBA, RASL11A, CAPNS1,
TG, STYX, CEP295, BACH2, HILPDA, MOCOS, ZNF670-ZNF695, GBE1, NFU1, IFIT5, UQCC4, DDC, VN1R2, BAHCC1, CEBPE, MAP3K13, OPTN, PRELP, MYO5B, FAM193B, BIRC5, IGFBP7, SAFB2, VAMP4, RAB5A,
USH1C, QTMAN, VPS11, MED13, ZSCAN10, CFAP157, POLR2L, MRPS2, FER, PMAIP1, OCLN, GUCY1B1, TBC1D14, EID2, NPC1, GPR17, PTGER4, ARMCX4, NEK5, TEX2, MTRF1, ADAMTSL2, AVPI1, SLC16A2, ANAPC7,
GRAMD1A, ZC4H2, CEP131, PRF1, RANBP17, CRELD2, SGMS1, SLC9B2, TINAGL1, PACC1, RPS14, SPATS2, KLHL31, STAT2, SLC12A8, ITPRIP, LPCAT2, ZNF814, TXNIP, OC90, MSH5, TMEM115, OXLD1, SUV39H2, SCAND3,
MRTFB, RIPOR3, ANKRD65, LETMD1, MVB12B, APBB1, LRPAP1, CDK15, LHFPL6, C18orf21, C1QL3, ATP8A2, SIX6, PARD3, SLC35B2, SLC6A12, TMEM232, IBA57, TMED5, NEFH, CERS2, RUFY4, USP30, KRI1, PLPPR2,
YAF2, PRKRIP1, PPP1R15B, BCL2L2, HOXB13, ZDHHC21, NDFIP2, PHYHIPL, NUDT21, CCDC9B, RNPEP, GMPPA, TBC1D13, SASS6, LY6E, RBBP8, IMPG1, GDPGP1, CACNB1, ENO4, CPLANE1, C6orf118, TRPT1, KLRC3, EPHX4,
CDR2, COQ8B, GGA1, GTPBP10, CHCHD4, ACVRL1, KCTD10, UACA, ORAI1, KLHL38, DPM2, CNPY4, PLAAT1, MPHOSPH10, TOP1MT, NEK9, BEGAIN, GLI1, NINL, TRIM51, NEMF, PEX2, MBTD1, ATP2A2, NLRP9,
ZFR, RPH3A, NLRP14, CYB5R1, PLEKHM3, VPS33A, SAFB, LURAP1L, MAN2A2, NSMF, RMI1, SPINT3, PPM1J, AHCTF1, SPPL2C, GDPD1, FGF13, VPS16, RNMT, ACADVL, ZDBF2, OTP, ARHGAP19, ST3GAL2, SHISAL1,
OAZ1, HSPA1B, PPIB, KLHL15, GGACT, RFX7, PODXL, ZNF619, SLC16A9, CIRBP, HSD17B4, CNTNAP4, TRBV17, ENOX2, HSPB2, C2orf92, PLOD2, SLC1A7, NID2, MICU1, MTG1, ADRA1A, TTN, ERVK3-1, GAD1,
VXN, WIPF2, ZNF169, CHMP4A, SLC7A11, CAMK2D, PACRGL, CELF1, JPH3, BANF2, MEMO1, PMEL, PRRX1, SOHLH1, CSHL1, TREX2, NINJ2, CFAP221, DPH6, ZNF138, MPLKIP, RBFOX3, EID3, RCAN3, HOOK2,
RAPGEF3, FABP3, AKAP3, TMC6, MED25, SLC39A13, ZNF575, EXOSC4, TWNK, ZNF587, PCSK9, HORMAD2, HNRNPM, GPR156, CHI3L1, FLRT2, ACER2, ODF2L, PAX4, ARHGAP10, KCNK4, CRACDL, ATP1A3, SHROOM3, NCKAP5L,
ATP2C2, NFKBIL1, PIPOX, REL, FUT7, INAFM1, EN1, HPCAL1, ZFYVE9, DCUN1D4, MMS22L, SHISAL2A, TENM3, DUSP18, MTURN, LGMN, CAMKV, WDFY2, AP3S1, CELF3, STK4, COL8A1, TRIP10, SPSB1, NDUFC1,
SMOC2, AP3B2, NUDT3, HNF4G, TMEM167A, PHF7, MAP3K10, HSD11B2, GALNT1, PPFIA1, PPM1D, FPR2, EPHA1, JMJD8, COQ10A, GPR137B, LIG1, PADI4, ZNF28, FOXA3, TEKTIP1, FAM174B, APIP, TMEM222, SLC35F1,
FARS2, IQCK, FUCA1, DPY19L2, KLK15, OSMR, RAD54L2, TRAJ47, GREB1, TNFRSF25, SCRIB, NAT14, WDR91, WAS, ALG11, TAF11L12, SULT1C2, CCND1, MALSU1, BRSK1, PLCH2, IFNGR2, SLC39A6, ZSCAN21, RAD23B,
AMH, ZDHHC3, DOK1, EMX1, INSYN1, MGAT3, PPP6C, PDE9A, TRAV8-6, SNX13, TUBGCP4, GNA13, LEF1, ACRBP, ABCA12, THADA, SNRNP25, ABHD3, ANKRD12, ARL5C, CCDC30, PDE8A, SEL1L, FBXO21, DTX3L,
SLC33A1, EFHD2, MAP1B, P2RX6, HMCES, LRSAM1, SHQ1, PIH1D2, MYB, RBMS1, BRWD1, ZDHHC14, ARSB, SLCO1C1, PIM2, ADAMTS5, HSBP1, TRAFD1, MFGE8, MED31, GSDMC, SPECC1, MRPL4, NCMAP, MARCHF3,
FOXP2, PGA5, TFB1M, C3orf52, CDC42BPG, NCCRP1, SLC8A2, DCDC2C, SEC22B, PDK4, RFC4, SZT2, EPHB3, MAF, SUPT20H, SLC16A10, ITM2C, DHX35, ANO5, TBC1D16, HADHB, IL16, AASDH, UNC13A, EGLN2,
DNAAF1, SCAF4, SMAGP, PRKCH, MIB1, MINDY2, ZMIZ1, SH2D3C, CAT, HOXD8, BOLA3, TM4SF4, SRPX, SYVN1, GAS7, SF3A1, SYCP2L, FZD7, ZDHHC20, ZFP90, BCL2A1, WBP2NL, NPAS2, HOXD11, USP19,
GDA, ZNF300, LMF2, IRX2, ASAH1, MICB, CNKSR3, TRHDE, GARNL3, HMGA1, KHSRP, CARNMT1, PPFIA4, CFL1, H2AJ, QTRT2, UBE2F-SCLY, TRAPPC2L, FRG1, RNF167, MICAL1, TADA3, ERP29, CARS2, MT-ND4L,
MDFIC, IKBKE, PCDHGA12, RBM12, HOXA13, CT62, KCTD19, ITPK1, GORASP1, MT-ND1, GATAD2A, C2CD2L, TLCD5, ADAM28, RMND5B, FLRT3, GFER, FUCA2, SNX29, KRABD2, GJC3, TRIM46, ARSD, HOXB2, PARP2,
MSH2, KITLG, NOL4, IGBP1, FOXP4, ITGAV, SPOCK1, WNT10B, FAM89A, CEP85, SLITRK2, SLC25A23, RING1, DNAH14, CBR1, TCEAL5, PIP4P2, GPR176, WDR38, STX5, TMEM69, UVRAG, CRYBB1, ASB5, NUDT9,
SLC25A17, MYLK2, PSD3, ZNF404, LACTB2, MAD2L1BP, DUOXA2, AARSD1, DCBLD2, MYO6, ZSCAN30, TGIF1, ATP11B, MSMP, POLL, ERCC6L2, EEF2K, BAMBI, P4HA2, IGF2BP1, ESRRG, CELF4, DPH3, TENT4B, RHOJ,
ULK4, PRIMPOL, IL1RAPL1, PGAP3, GPATCH4, ECHDC1, DCAF4, TIGD6, PAAT, KANK2, KIF27, SPTBN4, AFF4, KDM4D, SLC25A27, NOP9, TRA2B, SLC5A3, SUMO1, FOXC1, SEPHS2, METTL6, KCNIP3, TRPM4, PDE10A,
PRR3, RPUSD1, EPDR1, SRSF10, RNF144A, VEPH1, POU5F1B, EIF2S3, CD63, ZCCHC18, MYO1F, ANXA2, SULT6B1, KIAA2013, MALT1, DNAAF2, FAM8A1, CRYBG2, PSMD3, HMBOX1, MMP11, DNAJC11, DEPDC7, PRKCD, INPPL1,
IFT52, ITGB6, CATSPERT, ANTKMT, LACTB, CLDND2, RBM45, MIXL1, POFUT4, RNF130, RBM23, GLIS2, RPN2, ZNF428, RGS9, REXO4, CCDC78, ANKH, C18orf54, MSRB2, GRXCR2, ABLIM2, DGCR2, SZRD1, TGFBR3,
TMEM117, NEUROD2, EIF2B3, UQCC5, ARSA, MTHFD1, VEGFA, TNNT2, RAPGEF2, AGAP5, UEVLD, LACC1, EPN1, OCC1, NOXA1, GREM2, HRAS, MIMS1, ARB2A, ZNF326, CDK20, SYCE2, GFAP, BAG6, TNS4,
MYADM, BPGM, CELSR1, TAGLN3, TNFAIP6, NR2E1, SLC25A26, EFCC1, NSDHL, MAPK12, VTCN1, NPY1R, FLT3LG, APPL2, STARD9, SYNM, TPST2, PCOLCE, TOMM7, SH3GLB2, CACNA1G, NME8, SUV39H1, ADGRB3, COL14A1,
CXCR6, NEU3, CYB5R5, RBPJ, DMD, ADCY10, DNAAF19, PRKCI, ATG4B, SEC61A2, TIGIT, HSPA9, CPM, RIMS1, ANKRD29, DPYSL2, THBS2, UNC80, UBE2H, RNF24, MPZL1, RNF224, KCTD2, HUWE1, CFAP298,
C10orf53, TPCN1, C6orf47, SURF1, SH2D3A, DTX1, NBPF26, SOX2, GLRX, PARP1, MINDY4, COX7A2, ABT1, RIN2, PPP1R15A, NME3, SERF2, DDB2, TCTN2, FSIP2, INPP5K, MDC1, TMPO, ANO10, ARMCX3,
CDK1, MRC1, ZNF418, LAMP2, SLC39A7, NEMP2, RARS1, TOR2A, NDUFAF3, MAPK6, RNF182, DHX29, NBN, BRCA2, SPACDR, RAC3, USP40, ANAPC4, CACNA1A, GPRC5A, CDCA8, CACNB4, KRABD5, B4GALT5, SLC35A3,
ZNF620, DPF3, CSAG1, PAPSS1, SARM1, NFAT5, ANGPT1, ARL5A, FEZ2, PCF11, SYCP3, LMLN, FBRSL1, GASK1A, CCDC167, PRKAR1A, CHIT1, KRABD4, AEBP1, DLL1, DNAJC25, KBTBD12, CDK8, LRP5, GATD1,
DNAAF5, AHNAK, C1QTNF6, DACH1, GRPEL2, DRD3, CCDC112, ATP10B, FERD3L, HSP90B1, ST6GAL2, SPRR2A, TSPAN15, ZNF562, ANKRD30B, NDUFA5, ZNF577, ARHGAP25, CTSS, CTSL, CLDN22, FZD9, SLC26A3, FILIP1L, PKIG,
ALPL, DR1, TRIM45, ZNF253, FBXO7, HLTF, CENPM, OSBPL10, DAAM1, PGRMC2, SDHB, CSTF3, GET4, KLHL11, HOMER1, SFTPA2, POLR3K, RAD21, N4BP2L1, PDHB, SMARCB1, ZNF385A, GCHFR, HDX, MLLT3,
ASPNAT, SH3TC2, KLHL20, CLDND1, EFNA5, ALOX12B, OAZ2, TCTN3, DACT3, CCDC138, KBTBD7, OAF, TNPO3, VMAC, FREM1, EZR, TSHZ2, ACVR1, C2orf42, POLR2F, TTC24, TASOR, CILP2, ABHD17A, ZNF286A,
DKK2, GAK, VSTM2L, DPH2, TMEM45A, CNPY3, CECR2, ZBP1, CYP2U1, ITSN1, NR1H4, DPYSL3, CYP4B1, CENPT, MAGIX, KALRN, WDR64, ZNF547, MYO1H, NABP1, RALBP1, PBRM1, IRF6, ABL2, TMEM100,
LRRN4CL, EPHX3, GPHRA, RNF222, FAM50A, CA8, RNF17, SP100, ZSCAN26, ZW10, SAA1, HES6, TC2N, ENDOD1, CAMK2A, DDA1, BGN, PLCD3, TMEM39A, APEX1, MFNG, FAM169A, SDK2, DHODH, TMEM209,
IP6K2, FUNDC2, SEC11C, CCNDBP1, CEP126, PTBP3, NTAN1, WDR48, COLGALT1, SLC44A1, GARIN2, MFN2, BLVRA, MRPS35, KCTD5, F5, FST, AMPD2, DNAJC3, SLC4A9, SLC39A8, MTG2, ATP2B2, MTO1, TCIRG1,
USP41P, ZBTB44, TSPAN14, GRM2, DGKE, SREK1, GRB2, SACS, GRIK1, AP1G2, SLC51B, NCOA6, PKD1, CHRM5, IGSF10, SLCO4A1, TGFB2, C2CD3, UBR5, FBXO30, FKBP8, TSPAN12, EPHA5, RTN4RL2, PLEKHG4,
EI24, NOP53, GDF6, IGLV1-40, SUN2, TRAPPC13, POLE4, SDS, DSCR4, HSPB6, GTF3C2, ANKZF1, GTF2B, SNTN, KAT2B, CTU2, MED8, PAFAH1B3, GPN1, LMX1B, PSMG1, STX2, UCP2, CFAP119, MGST2,
ABCA2, POMK, C19orf73, LARP4, MZF1, SPATA31H1, CWF19L1, SLC12A9, SON, FAM222B, POGLUT2, MRGPRX4, OSBPL11, DNTTIP2, TAF9B, ANO7, NPHP3, UBXN10, GPRC5C, TOMM34, MRPL40, MYT1, MAP4K3, MAFB, SP8,
NMT1, RGS8, ACVR2A, BMPR1B, KIF25, UNG, COA7, IFI30, TUT7, NCAPD2, VPS13C, OCIAD2, AP1AR, ZNF570, RFX2, KIZ, INSR, ZNF548, FANCL, PHB2, MIEF1, STMN1, SREBF1, UBE2E2, PTPRE,
ANKFN1, TULP3, FNBP1L, EDC3, CCSER1, PRSS27, PAGR1, DESI2, SEMA7A, NCKIPSD, JMJD7, ARHGEF10L, TM7SF3, ATP5PF, B3GALT4, OTX2, ALDH6A1, DNAAF10, CD1D, FSTL5, GLIS1, SRSF4, UFSP1, PRKAB2, CREB5,
IFTAP, NUDT5, NYAP2, TMEM181, UPF1, LGI1, THEM6, ZNF844, GABRB1, HEMK1, SDHAF4, CCDC144NL, SCO2, GPX1, SLC35A2, RHOD, SLC9B1, LYRM4, CASQ2, CORO6, TMEM97, ANKS3, VTI1A, HOMER2, ZCWPW1,
MATCAP2, VEGFB, ZNF236, ZSWIM9, TRBV6-4, ESX1, MAST2, BBS2, HK2, UBE2S, CSH2, BICRAL, SPATA8, MED29, SLC4A7, TBCE, UBE2M, MAP4K1, SLC35E2B, CKAP2L, DERA, ARHGAP40, LDB2, ARMC10, YTHDF3,
PEX14, IDUA, ABCA3, NCAM2, IL36R, TRIM23, DENND1B, NAXE, DNMT1, GPATCH11, RIC8A, CTSV, TMOD3, GRIA4, SNTA1, TUBB6, EXTL1, FHL2, ARHGAP18, FUOM, EPB41L2, PSMD14, HACD3, SCARF2, FAM107B,
MTHFD2L, AKT3, PALLD, SERPINH1, GPRASP3, CDT1, PDE4DIP, HNRNPD, TOMM5, BBIP1, HINT3, RGS20, IL34, KSR1, G3BP1, ATP2A3, PLXNA4, PABPC1, MRPS14, FOXK1, FAM227A, DRC3, HEXB, MLX, TEX22,
SLC22A16, ZNF768, SCAMP4, ZNF93, ARRDC2, CLPP, RNF113A, SLC9A9, AKR7A3, IL17D, PLEKHG3, DNAJC18, AACS, PPME1, GHITM, BIRC2, RALGPS1, SNRNP27, LARS2, GLUL, DSTN, EXOC2, TLCD4, IL15RA, SMG9,
ZNF180, SMYD3, PPIL6, NPPC, DTHD1, ILF2, RSBN1, LGALS9, KIAA1549L, EP400, TMEM71, CD70, IGSF11, NIPAL3, POLQ, ASTL, LRGUK, TRDJ2, TIPRL, H2BC17, SRPRB, ETV3, ARHGAP44, CDK2, SRSF1,
RUNDC1, TMEM38B, CDC27, NSMCE2, HOXA10, FTMT, COMP, ABCC12, PFKFB2, EXOSC8, RBM17, SLC22A5, GIPC2, TRDMT1, TMEM129, PHF21B, CHAF1B, PADI2, MED11, MIER1, TMEM231, ATAD1, ERBIN, DNAJC13, PDE7A,
ADGRG1, NAALADL2, CAPN2, HOXA1, CLDN11, TCF7, TMEM132B, GRK7, RBL2, BTBD9, MGLL, NR2F1, GNG4, NBPF3, SEC16B, KPNA2, PER2, ZNF140, RASGEF1A, DDHD1, IGFLR1, VMP1, NUTF2, WRNIP1, IFT46,
DISP1, LARP4B, RPS27A, CNN2, SNCA, SUPT5H, NFYC, KRTAP19-5, IFT70B, RELL1, SMPDL3A, RAB11FIP3, PUS10, TRUB1, EML6, ARHGEF9, PIP5K1C, IFNL4, PDXK, NSUN3, B2M, CLEC16A, GPNMB, AFG2A, ADGRB2,
BTBD3, GUF1, CIAO2B, ALKBH1, APOLD1, IMPDH1, MDGA1, SPCS1, INSYN2B, RASSF8, RPS18, PAFAH2, CXCL1, TRPC1, ASPM, PNMA3, UBE4A, PSMC3IP, FAM124B, SLC2A13, RENBP, PHF8, JAZF1, KIAA0586, ANKRD49,
MNMIP1, TRAF5, ZSCAN18, CKM, ANAPC13, SFRP5, PES1, GPR155, FDFT1, RHOT2, C1orf167, SFXN4, ALKBH3, BROX, TIMM17A, AMPH, VPS13B, TNKS, LEO1, PARD6B, RPS5, URB1, CENPU, DTNB, MSL3,
ADCY1, NUP188, SAR1A, EPHX1, TBCB, ABCB8, CALR3, CLPX, CPSF6, RUNX3, C15orf61, PIANP, TAF3, AARS2, UBE2J1, COCH, ZNF572, NTN5, EFHB, LOXL4, GLDN, VWA1, TRIP13, TLK2, TRIM59,
DDX1, NEK8, MGME1, GHRH, PSMG2, CEBPZ, FBXO34, COMMD6, MND1, FAM13C, PRPF3, ZBED1, GABRA3, HSPA12A, DRC11L, FOXA1, ZMAT5, SGSM2, TTC21B, RBFOX1, MT-CO2, NECAB2, TMEM144, FAM174A, C11orf96,
ABLIM1, MTCL1, UTP3, TSR1, MYH11, ARL16, IL6, PAM16, CABIN1, KIFBP, UBE3D, CAPN7, PRAM1, ABHD14B, SAXO4, TMT1B, ATP6V1G1, KARS1, MSN, TM4SF1, CTCFL, FGF22, SHMT2, GATA6, ESPL1,
ZNF133, RIPOR1, TMEM247, ATF5, DEMA1, RPS6KC1, ZFYVE19, WDR4, HCFC2, TMEM169, NLRX1, C5AR1, HAL, GPBAR1, FANCI, ME2, HSD17B2, RSAD2, PAQR5, SYNGR3, BIVM, DHX30, ANTXR2, TM7SF2, ASCC2,
RBM24, WDCP, MCCC2, UAP1L1, STRIP1, RPRD1B, NFAM1, TRMT11, CUEDC1, TAF7L, C5orf24, PCSK6, SERPINA11, LTAP1, ZNF268, BKGD, CHERP, LRRC8A, SH3GL3, IQCB1, GSE1, HSD3B7, HMGCS1, PKNOX1, PIGW,
SLC46A2, GPRIN1, FDPS, H2BC4, NPTN, TFPT, CD200R1, SRSF5, UBIAD1, STARD5, ADM5, ZBTB49, SH2D7, TIPE1, CRYBA2, PPP1R27, SMOX, ZWINT, ARHGEF26, ALAS1, TPBG, MCM4, TRIM25, TIMM29, GP2,
RETSAT, RMDN1, ADPRS, TMEM220, CELF5, NKD2, HPSE, SLC22A10, GMNN, EIF2S1, PTPRM, LYAR, PLA2G12B, PTX4, DIPK1A, ICAM4, CPSF2, SNX25, ZIC1, CCZ1B, OR9G1, PIGT, CRHR2, SH3KBP1, ZNFX1,
UBL4A, PAF1, SLC7A1, ITIH1, PDE6G, DNAJC9, SLC9C1, GSTT2B, SPINK6, FGFR1, MAGI1, GGCX, TAFA4, MYMK, SPRR4, SPRYD7, TRDN, SYPL1, C7orf33, ADGRE1, TEKT3, TRIP11, FAM167B, ZFX, NECAB1,
SLC13A4, IGLV4-3, LMBRD1, PIM3, KLHL24, FBXO42, MGST3, LDLRAD4, FRAT1, CD109, PTP4A1, CYP26A1, TEC, UBE2K, KCNK2, STOX2, MPC1, PRR5-ARHGAP8, KIF17, PTTG1, PHF14, PRR9, ARL1, FHIP1B, RECQL5,
RTCB, POFUT2, NAF1, SIRT4, SPIDR, ABHD17B, NUP107, CLASRP, CDC42EP5, CEP95, SMIM24, RORC, EPG5, NOL12, SLC25A28, MTSS1, TGFBI, SPPL3, CUL5, PLPP2, CASP4, H2AZ1, STMP1, ADCYAP1, NOS3,
IRX6, ENTPD4, GLDC, NIBAN3, CCKBR, BDNF, PROC, MAN2B2, CARHSP1, HTRA2, ATG10, C11orf98, ADGRD1, SUSD4, RAB27A, RTEL1, SLC22A11, H1-10, ROBO1, SLC25A30, TATDN1, NUDCD2, HSPD1, WASHC3, RAE1,
COX20, EXOC6B, ITGAM, FBXL4, ZBBX, USP5, DELE1, CREB3, JHY, CYP4F12, INO80C, SLC16A3, COL9A2, CCL27, PITPNA, SLC16A4, B4GALT6, ZMYND19, SLC9C2, DGKZ, RBM8A, TPD52L2, TMEM126B, HELZ, DDIT3,
PRPF40A, KIF11, SMIM10L2A, OR14I1, FAM169BP, MTMR9, MBD4, TET3, RORA, PLXNB1, GTPBP6, TADA1, H2AC11, STARD7, RAMP2, ZNF736, TBC1D15, ACOT6, MAGI3, BCDIN3D, EIF3G, CCDC106, CREG2, TEF, EIF4A3,
RERE, NEK1, GBP2, SLC6A2, B4GALT7, PABIR2, BAIAP2L1, SUSD1, BORCS7, TERF1, GNAQ, NRROS, B9D1, MTUS2, RANBP6, BBS12, LILRB3, CCDC144A, TRIM66, PIGH, LPL, OR6C75, ZBED8L, MCTP1, PIN4,
CACNA1I, DPF1, FZD4, NCOA7, TMEM203, NAA80, PHLDA3, STK17B, MRPL9, CLIC2, BEX1, TRAJ19, CENPP, AMZ2, PINX1, TSPAN33, GMDS, PRMT5, STON1, RPS10, ZNF765, GLO1, SPIRE2, PTPN1, TRMT1,
RBM38, NFIA, SBNO2, CNBD1, RBFOX2, FNDC1, ANO8, WASF1, OAS2, WNT7A, ANP32A, TMEM50A, ZNF148, PPP5C, COTL1, WWP1, PARP9, WNK4, CD34, BCL2L13, ZSCAN5A, SOCS2, BCOR, MIA3, SERPINI1,
STRADB, KIT, GRID2IP, ARLN, OGA, FOXJ2, SLC25A4, PCDHGA4, PFKFB4, MTCP1, RPLP2, CLEC3B, LATS1, ZNF487, SMNDC1, ATAD3C, BORA, PFKFB1, PCSK4, EXOC6, GEMIN7, IFT88, STAM, OGDHL, CIMIP7,
TNK1, MRPS5, SHCBP1, EIF4B, ZNF219, LAMP1, CDK10, SCRN3, THOC6, COG1, RSPH4A, CAB39, GRIP1, PIK3R4, DGCR6, SLC35E1, SHH, COG8, CALB2, TXN2, DOLK, CCNA1, ETFB, CCK, SERPINB9,
PSMF1, FANCC, ADO, INCENP, ZNF764, PAQR3, FAM114A1, RAB12, PTCD1, KIFC2, SH3BP2, CDC34, TIGD5, CBX2, ELAVL1, FAM81A, ZNF564, SYS1-DBNDD2, PRELID3B, PDCD2L, METTL3, SEPHS1, RALB, P2RX7, MRPS23,
CSNK1E, NR3C2, PITPNM1, PTK7, CARS1, NCSTN, R3HDM1, PTPRA, SOCS3, DMXL1, HSCB, DENND2C, TMPRSS2, PPIE, ZSCAN25, TRAJ3, ROMO1, MMP2, SLC24A4, ALPK1, NOP16, PDS5B, CMPK2, DEDD, EIF1AX,
EPSTI1, GNAT1, VSNL1, PSME1, RALGDS, BFSP2, CCDC125, COL16A1, PI4K2A, WDFY3, APPBP2, POU4F1, NRP1, OTOP1, ORC4, S100A13, OPALIN, RAB18, UFM1, RAP2A, C17orf58, COL5A3, RTBDN, PTH1R, MTERF4,
SLC6A8, GANC, TASOR2, NEK6, RPL15, HNRNPA2B1, MEOX1, HLA-DMB, DNTT, AMHR2, CD22, EVL, FAM161A, CENPQ, WDR59, ZNF689, COL20A1, CS, LRP1, PDCD10, CR1L, CH25H, SYNCRIP, MRTFA, SLC10A1,
SKP1, PLOD3, LPXN, CDC25A, GATA2, SRSF6, SLC25A15, FUBP1, YARS1, PROK1, KRTAP12-2, MORC1, DRGX, CMTR1, C1orf54, PPP1R9B, EIF1AD, ITGAE, TRMT44, PYGL, LTBR, SUCNR1, SNED1, XYLT1, XRCC3,
LINC03042, AGR3, MCTP2, TEX54, CASP6, IL18BP, LAMTOR3, LMNTD2, RRP8, OLFM2, MTA3, AUTS2, ACADM, WDR46, LDHB, PPP1R14C, AP4M1, DDX46, SLAMF1, PTPN12, LUZP2, M6PR, FCHO1, SKIC2, FAM76B,
COMT, CCNQ, FAM241A, PLSCR3, BSPRY, KDM3A, HAX1, DAND5, CAPN10, AEBP2, LRRTM1, NR2E3, NUDT10, DLD, HTR7, IL40, MISP3, MAP3K7, ASXL2, ZNF746, MLANA, KATNAL2, TM2D2, C2orf81, CNR1,
DMWD, SULT1A1, KRTAP1-4, ZFYVE21, NEDD9, CCDC77, ODF2, ZNF469, EGFL8, CCL3, CIDEA, TGOLN2, TRMT6, FOXRED1, TMEM147, CHRNA1, CALD1, CLUH, CLMP, COPZ2, GTF2H5, AP3S2, ZNF280C, DAG1, RAB9A,
POP1, INHBA, UXT, DHRS2, MOCS1, SMARCA5, PDE4B, BCL9L, EIF1AY, AGPAT4, RNPS1, CRYGS, DMAC2, ACP2, RBM4B, SV2B, NXN, SCRN2, STPG2, ZIC2, RASAL3, P3R3URF-PIK3R3, CX3CR1, CTPS1, USP3,
SPRYD3, BCL7A, TAGLN2, ERP44, ZNF212, OSER1, ZNF555, SMKR1, RGP1, TAX1BP3, CYP2J2, NDUFB9, EXOSC9, SLC25A18, MYCL, CWC15, SMARCAL1, CSAD, HSDL2, KCMF1, THNSL2, SYNPR, SIGLEC7, SPAG16, RGS14,
SEC16A, DNAI7, GLIPR1L2, CFLAR, TPSG1, BRD9, SUMO2, ATP9A, RNF14, GPX5, TLCD1, ZNF785, FAHD2A, SHANK1, LMO4, TEP1, MTF1, EPRS1, MYOCOS, TWF1, EGLN3, BICDL1, JPT1, RPS6KA5, RMI2,
CCDC169, CBX3, CACHD1, KCNK1, BMPR1A, HRH3, ENO2, DDX51, ZNF350, TSTD3P, FBXL9P, LINGO1, DCTPP1, INTS13, TNFRSF12A, MASP1, ZMYM2, PDLIM2, CADPS2, FKBP10, CPT1B, FCRL6, NAA10, TRAM1, NLN,
CCNO, NEUROG3, YWHAQ, NMD3, MATN1, AP3B1
